Chd8 (chromodomain helicase DNA binding protein 8) (part 2 of 2)
Rattus norvegicus, TFLink, small- and large-scale evidence

Targets, continued:
Naa50 Npc2 Mtrf1l Pno1 Tbc1d32 Grk5 Tnpo1 Scd2 Hus1 Eny2 Mkks Zfp318 D2hgdh Sntg2 Wdr83os Pcyox1 Zgpat Pxdc1 Cdca4 Chmp4b Faap24 Jun H1f4 Mto1 Siah3
Bag6 Ndn Mxd4 Ccnk Ppcs Dhx40 Pnma1 Pgpep1 Gpx1 Trim39 Plk4 Nbeal2 Pik3ip1 Acot13 Nup98 Trub2 Rnaseh2b Tmem14c Sh2b1 Ube2h Slc25a33 Phf8 Ndufb2 Mdm4 Atp2b1
Fam229b Ccdc92 Iqcb1 Psmg3 Srd5a1 Ifnar1 Cln3 Rnf115 Serbp1 Rbak Commd8 Mrpl48 Dgat1 Slc1a4 Srsf1 Gatad2a Tmem208 Dnajc22 Dlat Arhgap1 Snai2 Asb7 Atp5mc2 9030612E09Rikl Rab33b
Pwp2 Mob3a Dnajb6 Txnip Lars2 Slc31a1 Kdelr1 Asphd2 Pisd Mrpl32 Ccdc47 Yod1 Nacad Ankrd40 Bax Fam171b Ccna1 Rpl29 Atp5mf Arrdc3 Galk2 Creg1 Usp28 Zfp91 Ncor1
Macroh2a1 Drg2 Ddx18 Csnk1d Agtrap Smg9 Setd1a Sec22a Rnf111 Kcnh1 Usp9x Pccb Rbm7 Rnf167 Mtpn Ccdc66 Abcb1a Lrrc27 Mettl2a Rasal2 Aph1a Tex30 Plekhg4 Flywch1 Fmc1
Abcb6 Slc12a5 Psma2 Ddx19b Tomm5 Slc16a13 Frg1 Arpc5l Traf2 Brme1 Mreg Taf5 Necap2 Ppp2r5a Ttc9 Dimt1 Smpd4 Higd2a Haspin Megf10 Slf1 Sec61a2 Ttf1 Zfp189 Yeats4
Chac2 Cry2 Dhx33 Pigk Zfp410 Zc4h2 Sik2 Gkap1 Ephb6 Neu1 Ubr2 Gpalpp1 Clcn3 Rnf19b Secisbp2 Ggnbp2 Mrps12 Morc3 Gemin4 Slc38a12 Cfap52 Arih2 Mrpl13 Spg11 Atcay
Taf3 Fam43a Dusp23 Sdhc Map2 Siah1 Gcdh Mtm1 Rps2 Rad9a Picalm Tpx2 Got1 Nfkbib Eif2d Papss1 Tbk1 Cdk17 Uros Jpt1 Txndc9 Tcf3 Rps19bp1 Clybl Larp7
Ctc1 Trpc3 Stam Vrk2 Cdc123 Xpo1 Snx1 Pphln1 Wdsub1 C19h16orf86 Rock1 Sptlc2 Wtap Dux4 Mycl Ilf3 Ift54 Pacsin2 Tent4b Rprd1b Hars2 Hebp2 Zfp513 Exosc2 Rpl24
Pola2 Ago1 Mtfp1 Entr1 Spice1 Dcaf17 Arhgef11 Pnrc2 Phf5a Shisa2 Ing4 Ywhag Ppfia3 Lix1l Kcna2 Armc6 Ttc39c Sh3rf1 Fntb Ints9 Osbpl2 Arpc4 Rnf26 Rab9a Zkscan4
Atp5mc1 Cttnbp2 Itprid2 Tmem191c Rab3c Tube1 Rab5b Slc38a6 Tkfc Ttll9 Nsg2 Adrm1 Lpar1 Rita1 Aldh16a1 Secisbp2l Zmpste24 Aip Wdfy2 Chmp7 Pid1 Mipep Rtf2 C13h2orf76 Brd10
Steep1 Actb Rab18 Gabarap Mgarp Aga Nova1 Polr1h Zfp830 Slc25a32 Hdhd3 Ilf2 Ggt7 Arl14ep Nrip1 Dhx32 Eya3 Pank2 Trim37 Bnip3l Rpgr Selenof Ncaph2 Ate1 Gli1
Col11a2 Fam98a Gpn3 Sf3b4 Mkrn2 Sdhaf2 Prr3 Gpn2 Ppp2r1a Med20 Rps4x Stim1 Tti2 Ndufa2 Cstf2 Pfkm Oip5 Rbm17 Camta1 Cycs C2h1orf52 Clptm1l Fam219a Pced1a Rtraf
Arl6ip4 Spryd7 Cmtm4 Mindy3 Rbm4b Adgra2 Cacna1a Cry1 Brpf1 Cntrl Smc4 Phkb Vps28 Plaa Cnot1 Atm Cdk14 Mpi Lmbr1l Tmem186 Fxyd6 Ampd2 Commd4 Ctsf Gchfr
Osbpl8 Ankh Popdc3 Pfas Zdhhc24 Gsr Dnal1 Mrps34 Daglb Hs3st2 Gpr3 Alkbh5 Ccnt2 Epn2 Zdhhc4 Polrmt Lpin2 Tmem254 Cd164 Rassf2 Grsf1 Imp3 Hnrnpf Psmd8 Rnf32
Stxbp5 Apoe Hnrnpul1 Khdrbs1 Ptges3l1 Sec24a Pdxkl1 C1h11orf58 Vma22 Plekho2 Ppox Hbs1l Mrpl3 Zfp746 Nptn Foxm1 Bloc1s2 Rims1 Pus1 Mrpl46 Exog Klhdc1 Wdr55 Ap3s1 Wdr41
Cebpz Ugp2 Ydjc Prkaa1 Aco2 Sh3gl2 Lrrc49 Chek2 Mark3 Nphp4 Kansl3 Mpv17l Adcy3 Zdhhc15 Zbtb12 Clasrp Sco1 Bmp1 Ube2v2 Cs Lrch3 Stard3nl Nr2f6 Zfp696 Tnpo2
Fam221b G4 G2e3 Calu Rps25 Mapk8ip2 Ctdp1 Ptdss1 Cobll1 Rabgap1 Rbm22 Slc49a4 Klf12 Ints6 Hsph1 Ccna2 Mzt1 Rtl6 Nme5 Dnajb9 Mmp16 Scp2 Csnk2b Ran Lamc1
Mrpl18 Slc10a7 Enho Acd Zc3hav1 Ddx27 Atp5mc3 Tex261 Cdc42se2-ps1 Zscan26 Sart1 Tpmt Xpo4 Agap2 Tpm3 Atg9a Zftraf1 Dolk Dgkq Dusp10 Atf2 Rnf4 Cacng7 Lrrc58 Zbtb5
Tada2a Piezo1 Timm9 Cage1 Atp6v1a Zkscan1 Ube2j1 Mt3 Dact3 Rpl15 Plk2 Nicn1 Kcnmb4 Dcaf7 Mmp17 Cdc73 Sos2 Scnn1g Enpp4 Copg1 Ints2 Pef1 Fdft1 Prkd2 Ipo4
Dok6 Basp1 Hic2 Pbrm1 Mcee Pcgf3 Ro60 Zfp68 Tgfbr3 Cyb561d2 Kdm5a Prmt7 Tbc1d12 Ccny Thg1l Mrpl15 Spring1 Gdpd1 Esf1 Pycr2 Paics Usb1 Zc3h12c Abcc5 Sugt1
Sgsm3 Slc2a8 Slc35d1 Tbrg4 Ddx19a Fam162a Xkr5 Plekhm3 Rab4b Tmem237 Smurf1 Top3a Icam5 Zfp202 Ddit4 Larp1b Erp29 Hagh Serp1 Gemin7 C12h12orf76 Lrrc20 Ric1 Tmem9 Smim7
Usp1 Dcun1d5 Pogk Kif4a Mtres1 Tmem106c Hdhd5 Wrap53 Ddx3x Rexo1 Myl12b Gpatch3 Dynlrb2 Kif15 Rgl2 Creb3l2 Maco1 Uap1 Polk Mgme1 Ash1l Zmat2 Xpr1 Inpp5b Rsl24d1
Bcl2l13 Hist1h2bl Ikbkb Gps2 Nedd9 Srrm3 Slc25a11 Nfx1 Eef1akmt4 Kiaa0825 Canx Khsrp Iqgap3 Nfkbia Manf Chmp2a Hectd3 Snx33 Casp7 Upf1 Smad2 Gtpbp3 Nars2 Nid2 Gpr137
Chchd5 Tmem41b Tomm70 Sertm1 Med28 Ide Cpt2 Il10rb Fam3a Nceh1 Nsun6 Eif2ak1 Gabarapl1 Znrd2 Rfx3 Polr1b Map4k5 Tmem106b Dpp8 Vps72 Ppt2 Abcc10 Hps3 Rnf217 Med26
Cdk2 Zbtb49 Vps26b Tmem223 Ccdc39 Zfp710 Tmc7 Trmt11 Ncbp1 Cpsf3 Arhgap31 Prex1 Vwa5al1 Smpd1 Epm2aip1 Pcyox1l Nphp1 Lyplal1 Ssrp1 Nudt10 Ercc8 Cacna1g Sdk2 Carmil1 Pxmp4
Amn1 Cep72 Cfap119 Fancg Pigo Cep85 Senp2 Plscr4 Eftud2 Rexo5 Ipmk Bag4 Cdc40 Oxsm Diaph3 Proser2 Tcerg1 Nudt13 Emc1 Zbtb26 Ndufv2 Bcs1l Nr2c1 Zfp36l2 Thrap3
Dars2 Cisd1 Vapa Hdac8 Txlna Drc8 Igf2r Cd9 Letm2 Mtfr2 Herc2 Myef2 Hsdl2 Ctdsp1 Ipo5 Fhip1b Zfp653 R3hcc1l Zswim3 Xpnpep3 Iqcc Azi2 Hmgb2 Gapvd1 Tent5b
Dtd2 Sdc2 Pigc Trip13 Birc6 Hirip3 Clta Aig1 Rpa3 Nfe2l2 Use1 Depdc1 Zrsr2-ps1 Rps12 Rnpc3 Ccdc167 Vps16 Stk16 Etv6 Tmem260 Septin7 Ndufaf2 Rps18 Msantd5 Lamp1
Cox17 Arl5a Elovl1 Mex3d Arfrp1 Cebpa Sec23b Lgi4 Ddx20 Adgrg1 Cggbp1 Ncdn Ap1ar Dctn3 Tmem145 Ttf2 Rbm15b Gramd2b St3gal1 Trabd Ccndbp1 Gpank1 Cnnm2 Cdk16 2610008E11Rikl
Jag2 Deptor Fip1l1 Arl6 Zfyve26 Mapt Pten Bri3bp Stk38 Dtx2 Mmd2 Hspa1b Cep55 Rab5if Prpf4b Slc39a13 Trappc6a Catsper2 Smyd5 Afmid Tsga10 Syt7 Rbsn Sgcb Hook2
Erbb3 Kdm4c Uqcrh Zfp672 Cep41 Zfp467 Lrwd1 Znf740 Fam168a Wdr90 Sft2d1 Dnajc2 Gabpb1 Zfp90 Map4k4 Iqch Sfr1 Zng1a Emc8 Ndc80 Taf2 Prkag1 Tctn2 Bend6 Alas1
Clgn Septin2 Dgcr8 Arid2 Tpst2 Sinhcaf Chd1l Nucleolin Kcnh5 Slc25a30 Pcsk5 Atxn3 Yipf3 Ppp1r14b Pgap1 Tmem242 Ric3 Naxd Arsl Psme3 Rab23 Tmem201 Purg Spns1 Socs4
Dnajc7 Zmiz1 Ccng2 Pik3r3 Eif2s2 Prtg Coq10b Sdhb Lrrc1 Atox1 Mettl6 Actr8 Plppr1 Nsl1 Smchd1 Ppia Fastkd2 Dip2b Bicd2 Urgcp Tex14 Rnf8 Csrp2 Tpt1 Tmem14a
2810025M15Rikl Smyd4 Ttc5 Ttc7a Zfp879 Mrps31 Kpna4 Msh6 Tmem70 Trappc2l Fermt2 Hip1 Ppp2r5c Eef1e1 Tars1 Eif4e Irs1 Saxo2 Scamp3 Pomt1 Fzr1 Ubtd1 Ube2j2 Znhit6 Dvl2
Fitm2 Letm1 Ube2l3 Pi4kb Pms2 Parg Tubgcp4 Ubl5 Ints8 Pacrgl Pinx1 Lrriq3 Larp1 Creld2 Zbtb7a Hipk2 Dbil5 Slc25a18 Ebp Ubap2 Rbms2 Snap29 Heatr4 Paxx Cnot6l
Atp1a3 Brix1 Fam220a Supt16h Thap6 Kctd20 Phospho1 Nprl2 Golga1 Clint1 Tfam Mrps16 Klhl5 Galnt14 Trmt112 Cit Ankmy2 Vps11 Ubac2 Pde4d Fam168b Ptgr2 Rhog Katnbl1 Tp53rka
Atp7a mt-Atp8 Fhdc1 C5h9orf43 Swt1 Lztr1 Oard1 Hdgfl2 Rhoj Cdc27 Klhl21 Arhgef12 Nptx1 Gm2a Rbm18 Ccdc184 Rad1 Thoc2 Rbbp6 Fnip2 Bbln Nudt14 Fundc1 Rbm48 Insr
Phyh Rpp30 Rnf122 Pex19 Nmt2 Msl2 Cip2a Ube2d3 Gtf3c5 Nsun5 Prkab2 Fam91a1 Lclat1 Kbtbd4 Clpx Morn1 Ube2q1 Itpripl1 Klhl20 Rapgef6 Lrif1 Zfp143 Uhmk1 Zswim8 Taf8
Adamts10 Zwilch Dusp15 Acbd6 Nudt5 Eif4g1 Ccdc148 Kcnab2 Serinc4 Nr1h2 Mia3 Chmp1a Prpf4 Them4 Arfgap2 Ccdc126 Amotl1 Prkaca Cstf1 Gss Plekha8 Eif3d Oxr1 Tnpo3 Mettl26
Pdgfrl Homer3 Ciart Kctd3 Taldo1 Pycr1 Serpini1 Dctn4 Izumo4 Fus Spry1 Slc25a36 Polr3c Armh1 Dnm1l Prima1 Wdr53 Tmem218 Men1 Bloc1s3 Mutyh Odad3 Arcn1 Ap5s1 Rbks
Slc25a35 Ifngr1 Camk2n1 Rpl31 Tbc1d14 Elovl2 Arc Tcam1 Gipc1 Fzd3 Eef1b2 Cwc15 Nsd1 Pim2 Gmps Rpl6 Tmem126a Wars2 Snx18 Frs3 Shisa7 C8h15orf61 Acaa1a Fam228b Katnip
Itfg1 Fundc2 Rhbdd2 Fbxl3 Nsmce2 Zfyve28 Sbno2 Kiaa1549 Zcchc4 Kdm6a Ercc3 Abtb3 Wdr45b Eif2ak3 Anks3 G0s2 Azin2 Nup85 Malsu1 Hspa4 Otud7b Haus8 Acp2 Strip2 Rgs9
Baz1b Gpatch4 Zdhhc13 Slc38a10 Tmem129 Mark2 Lrrn3 Nck2 Scn3a Socs5 Med4 Cog3 Acot3 Atosa Acyp1 Gmpr2 Tmem51 Fbxl13 Nit1 Myh10 Lratd2 Aacs Mrps15 Mkx Mrps7
Rabif Slx4ip Tef Jmjd6 Mims1 Armc9 Ficd Slc9a1 Ndufa10 Mpc2 Setmar Nwd2 Ndufa13 Yy1 Zfp41 Zfp105 Gpr107 Tsfm Bak1 Cnot11 Podxl Rpl4 Asb6 Dennd6b Ctsa
H2bc14 Hspd1 Actr6 Dcaf6 Proser3 Alg13 Vac14 Brd7 Wdr7 Leng1 Gla Stpg2 Cecr2 Zfp771 Ndufaf5 Usp11 Limk2 Pomgnt1 Tsnaxip1 Exosc1 Eif3e Mpp3 Rpl23 Tmem167b Ss18l1
Hacl1 Fdxr Pias2 Rnf103 Cntfr Vps26a Ptgr3 Pih1d1 Iscu Mageh1 Cops7a Mettl22 Snx13 Ammecr1 Crebrf Mrm3 Phf7 Fhl4 Taok2 Necab2 Ap2s1 Mcm10 Pcm1 Gpr161 Itpa
Cinp Get3 Ulk2 Rps8 Mcrs1 Tgfb2 Tada1 Akr1b1 Prim2 Fut9 Slc35b2 Uqcrc2 Shc1 Golgb1 Lig1 Prmt3 Mtrfr Kcnh2 Sts Prdm1 Hccs Noc2l Chtop Trim62 Matk
Smcr8 Srp54a Mmab Gucd1 Myo9b Nova2 Fry Rce1 Zc3h3 Pcmtd2 Cntn1 Eif3b Ppig Gnl3l Gpsm2 Nop53 Farp2 Scamp4 Asphd1 Nup93 Arhgef39 Pinlyp Rrp1 Msx2 Pi4k2b
Rbbp4 Alg2 Impact Mapkbp1 Slc44a1 Zfp57 Foxo3 Aldoa Kat6a Optn Vps18 Nup210 Hypk Ring1 Ago3 Mocs3 Chchd1 Prag1 Rps15a Igkv2-112l2 Vps35 Ercc4 Pmpcb Dync2h1 Cep78
Elp2 Scaf11 Sec22b Nudt12 Fig4 Irx5 Mfsd12 Cul3 Bckdk Dnaja3 Cdk19 Atp7b Alg8 Pla2g6 H2bc27 Faul1 Kntc1 Synj2 Psmc2 Commd3 Large1 Tial1 Hcfc2 Slc27a4 Cdc26
Zfp709 Atl1 Zfp39 Lctl Ppm1b Dnmt3b Kcnk13 Spryd4 Npdc1 Dnali1 Cep290 Zcchc2 Bloc1s4 Xrra1 E2f5 Rab29 Slc33a1 Larp6 Mrpl20 Prpf18 Nudt9 Yipf4 Vars2 Tdrd7 Mcph1
Cstb Tomm22 Park7 Crbn Cnpy4 Ppp1r15a Shkbp1 Hexb Golm2 Ndufa3 Bpnt1 Ptbp2 Mrps18c Cntrob Ranbp6 Taf9 Hdhd2 Pierce2 Foxk2 Tk2 Nfkbie Ube2ql1 Snrpb2 Efcab11 Chmp5
Got2 Hsp90b1 H3f3b Ogt Riok2 Lrrc59 Nfil3 Sar1b Eaf2 Cdon Dnajc24 Slc4a8 Lrrc8a Fignl1 Pfdn5 L2hgdh Gch1 Dcaf5 Nanp Nr4a1 Brcc3 Ajuba Spats1 Sf1 Blmh
Bod1l1 Zfp276 Abhd3 Rabep2 Usp48 Clcn7 Celf3 Sox8 Mrps22 Araf C5h8orf88 Ranbp1 Kras Mcf2l Tmx3 Ubiad1 Rpl26 Aimp1 Serac1 Stxbp4 Wdr36 Atpaf2 Kif18b Trim26 Wdr37
Snx12 Lyset Snx14 Sfxn3 Rab5a Coa3 Hnrnpdl Vps53 Tmtc3 Aars2 Trabd2b Chd6 Cspg5 Flot1 Gtf3c4 Med6 Skp1 Ccdc71l Narf Tmem123 Cbfb Cgrrf1 Mre11 Ndufb6 Tspan15
Ttbk2 Cdk5 Rab40c Mcoln1 Nrxn2 Zfp764l1 Bud23 Pum1 Ppme1 Maml2 Mtg1 Foxn3 Tmem9b Uevld Stk11ip Rpl13a Plpp4 Sumo3 Cdc20 Orc3 Sord RT1-A1 Camk2g Far1 Dot1l
Patz1 Scrn3 Smim5 Snu13 Prdm5 Pura Zcchc24 Bet1l Nufip2 Psmd13 Usp20 Mtco3 Pgam1 Mmgt1 Rnpepl1 Adh5 Ccdc12 Aamp Alg14 Exoc2 Mphosph8 Marchf2 Noc4l Zhx1 Pigy
Arhgap20 Nucks1 Fpgt Mterf4 Psmd10 Fancb Srsf12 Eif4enif1 Cap1 Sec24c Arpp19 Mdm2 Dhrs11 Cyc1 Pcmt1 Tbc1d2 E2f7 Hibadh Smarca4 Prr14l Timmdc1 Fxn Swsap1 Asmtl Herpud1
Ttc4 Fastk Eif3c Tram1l1 Slc7a6os Asf1a Lhx4 Dclk1 Prdx2 Pfkfb3 Map3k11 Ciao1 Gmeb2 Mtrr Gramd1c Vat1l Prkrip1 Tbcd Crim1 Slc17a5 Srsf5 Cpeb2 Nup107 Scn3b Senp8
Iws1 Rasa1 Nrdc Atp5f1c Suv39h2 Rasgrp3 Fgf19 Ccdc71 Dhx35 Tk1 Parp11 Tnrc6a Npm1 Btd Fkbp10 Znf768 Unc5b Dhdh Scrib Prkch Scn1a Syngr1 Pcgf5 Atpsckmt Man2b2
Zbtb41 Zfp689 Fchsd1 Mapk8 Ncan Clhc1 Hs1bp3 Fkbp1a Clu Fars2 Chmp3 Arid5a Nck1 Ppil1 Psen1 Edem2 Hmgn2-ps4 Setd5 Acot7 H1f10 Tyms Phc1 Slc37a4 Trim67 Tst
Micu2 Pdp1 Chmp1b2 Wasl Dctn5 Polr2k Isg20l2 Cdkn2a Chd4 Tmem198 Tubb6 Ppat Nacc1 Gng4 Ubxn11 Zfp668 Dennd2b Pet100 Pou3f3 Rprm Fan1 Smarcd1 Dkc1 Abhd12 Hspa9
Sav1 Tuba1a Tigd3 Zfp35 Mrrf Il1rap Tasp1 Sdhaf4 Tbc1d30 Gca B9d2 Tmem41a Ccdc13 Trpc1 Ubp1 Parpbp Hspa1a Rab11fip2 Eif3i Cert1 Orc5 Osgepl1 Tm2d2 Trex1 Med17
Rab22a Crnkl1 Cox6a1 Ambra1 Tpm1 C15h14orf119 Med27 Paxbp1 Crat Rab24 Ftsj3 Med1 Cbr4 Oaf Cables1 Vps26c Sharpin Tle5 Socs1 Map4k1 Arhgap33 Eef1akmt1 Als2 Lypla2 Capzb
Rnf125 Pcf11 C10h17orf100 Kdm5d Ndufa7 Bltp1 Rdh10 Ehmt2 Polr3k Peak1 Sp2 Banp Polr3h Tprn Pole4 Babam1 Fst Wdr13 Myl12a Pop1 Maf1 Fam53a Rpl27 Rnf5 Foxred1
Ndufs8 Slc35a3 Ddx49 Praf2 Klf9 Nomo1 Poc1b P4hb Slc25a40 Usf2 Loxl3 Dmap1 Topbp1 Dap3 Epm2a Atp1b2 Pcnx3 Odf2 Mcm3ap Snx5 Pnpla4 Fam124a Akt3 Myo9a Rae1
Ufsp2 Nfe2l1 Bmpr2 Brca1 Moap1 Pdp2 Wdr82 Pgrmc2 Rwdd2b Frmd6 Fnbp1l Cpt1c Mindy2 Ubr3 Lonp1 Ncoa3 Mrpl19 Srsf9 Eogt Garre1 H2ac18 Cep135 Fam13b Fbxo2 Fahd1
Atf7 Khdc4 Ghitm Rlf Mpzl1 Ssr1 Hey1 Prdm15 Lypla1 Bltp2 Gtf2a2 Tomm34 Rab5c Rrp12 Usp16 Parn Ndor1 Ankrd39 Kidins220 Nemp2 Tspoap1 Lman1 Tpp1 Kdm5b Smc3
Taf13 Mospd2 Lmbrd2 Lmf2 Rab3d Fam120a Abcb8 Fut7 Pde5a U2af2 Scai Rnaseh1 Wdr74 Gnb2 Paip1 Cenpc Gar1 Rpn2 Cwf19l1 Gpc1 Acin1 Vezf1 Flt3lg Tp53i11 Cptp
Psme2 Usp31 Spata33 Znhit1 Ogfod3 Derl1 Hint2 Gemin2 Zbtb3 Pskh1 Scamp2 Bud31 Slc12a4 Nol4 Tmem170b Adss2 Dmwd Nampt Mrpl21 Bloc1s6 Cfap36 Slc38a7 Onecut1 Nrg2 Elmod2
Dph6 Git2 Mau2 Dvl3 Fastkd1 Lonp2 Rdh14 Clstn3 Lrrc40 Ercc1 Cbarp Hspb6 Kif2c Trnau1ap Ppp4r3b Sepsecs Msrb1 Urm1 Rbpj Bnip1 Snrnp27 C10h17orf75 Magi1 Mknk2 Itga9
Megf9 Ssr2 Mettl3 Csnk1a1 Phtf1 Prorsd1 Snrnp25 Per2 Caskin2 Dnajc27 Dusp12 Rad51 Eapp Pop4 Mex3a Slc25a4 Supt4h1 Txnl4a Map2k7 Snrnp200 Slc25a42 Gtpbp4 Arb2a Nelfb Clasp2
Pygo1 Zcchc7 mt-Cytb Fbxo7 Mphosph10 Gnptg Tmed4 Sec61b Cdk11b Rab1a Grtp1 Ero1a Atp9b Nrbp1 Rnf6 Lpcat1 Atl2 Cyb5b Rcan2 Slc71a2 Naa12 Ints11 Hist1h2bq Snrpa Ttc32
Acbd3 Msmo1 Spast Dhps Tm2d1 Wnk1 Cep162 Nsun2 Faap20 Tmem97 Syngr4 Zfp951 Ubc Palm Kdm4a Fbxo33 Ppan 4930488N24Rikl Eif2s3 Gigyf2 Slc39a3 Ak6 Lrrtm2 Dusp18 Plagl2
Irak2 Nap1l5 Snapc3 Tlcd3b Ttc9c Gspt2 Dnaaf10 C9h2orf69 Twf1 Polg Dhx16 Usp14 Rrs1 Acat2 Map3k13 Fuz Sumf2 Wdr48 Ywhaq Ptpn1 Lman2l Slc7a4 Yipf1 Dnttip1 Pofut3
Yju2 Supt5h Wdr3 Mrtfa Trappc5 Pfdn6 Rbm43 Dhtkd1 Ndufs1 Leprotl1 Sft2d3 Ppp1r15b Endov Primpol Katnal2 Atat1 Mettl9 Pias3 Mdn1 Bfar Mfsd11 H2ac21 Sptan1 Sh3pxd2a Mif4gd
Tmeff1 Ak3 Crebl2 Scarb2 Bysl Akap10 Shpk Sdha Cers6 Lca5 Arfgef1 Rcor2 Sbds Hmces Bex3 Smtn Fam117b Mbd4 Qtgal Nmnat1 Copa Rraga Rnaseh2a Wdr12 Wars1
Sf3b3 Clpp Gcfc2 Eif3f Ssb Ccdc127 Actr2 Smim12 Ets1 Rbm5 Lrguk Armc7 Adipor1 Cybc1 Ppm1d Rdh13 Ppp6r3 Fam204a Cpsf7 Ptrh1 Nt5dc2 Mrto4 Mettl23 Rufy1 Fastkd3
U2af1 Man1a1 Spidr Rptor Bcdin3d Cep63 Ttc1 Elob Ssbp1 Kdm5c Ptov1 Mroh1 Crtc1 Ubn1 Arhgap35 Pex1 Camk2d Spag9 Gtf2h4 Rpl11 Cenpw Cdk6 Orai1 Haus3 Cpsf2
Zfp787 Litaf Fam120b Rnd2 Nans Poc5 Tent4a Ddx28 Slc45a1 Actmap Nudcd1 Ythdf2 Lcmt1 Lmo4 Ntrk3 Zfp451 Zfp354c Lrp6 Sgsm2 Naa30 Adcy1 Kat7 Klhl10 St3gal3 Tbc1d22al
Zbtb45 Celsr3 Vangl2 Chpt1 C8h3orf18 Cldn1 Nme3 Dennd10 Myzap Lrrc45 Lin52 Med30 Tanc2 Tmub1 Psma7 Zfp865 Tigd5 Crls1 Ess2 Dgke Lactb2 Timeless Nsfl1c Anapc1 Srpk1
Smad7 Ankrd16 Ift140 Usp3 Pole3 Cnot9 Rad54l Lzic Afap1l2 Septin11 E2f4 Cbx2 Utp11 Slmap Adam15 Aqp11 Adgrv1 Armc5 Mtmr9 Orc4 Adat1 Mdp1 Mbnl2 Dars1 Marchf5
Cep44 Naxe Med23 Cog8 Zfp61 Yes1 Rmi2 Hsbp1 Sap30bp Sp4 Eif4h Adgra3 Zbtb16 Trank1 Gmcl1 Snx8 Epdr1 Terf2ip Rap2c Dab1 Mat2a Syt17 Gmnn Srgap1 Bhlhe41
Gaa Tecr Rbbp9 Cd2ap Lrrtm3 Rbx1 Cops5 Glt8d1 Znrf2 Dph7 Kcnk10 Il17d Antxr1 Rsl1 Pds5a Zc3h8 Atg12 Lin37 Wdr46 Cep20 Tsen15 Hdac4 Thsd1 Tusc3 Rnf40
Ift88 Acap3 C1qbp Rnf215 Atp5f1e Rex1bd Zbtb48 Hspe1 Arl5b Ccpg1 Ldhd Rint1 Sec13 Rttn Dusp4 Ssh2 Zfp37 Cops7b Slc22a15 Cirsr Nae1 Ubxn4 Pou2f1 Rnmt Dnajc19
Ccdc191 Coq5 Srsf3 Sox13 Morf4l1 Gatad1 Sncb Rubcn Golph3l Cntd1 Hira Rab2b Pfdn4 Diablo Diaph1 Tbc1d17 Dhfr Hdac2 Ppid Atp6v1h Fdxacb1 Tcof1 Myo1d Mks1 Eif4a2
Cdc37l1 Syt14 Kctd5 Timm23-ps8 Ndfip1 Hnrnpc Mgat2 Lrp1 Mtss2 Chpf Sms Zfp13 Lratd1 Psmc3ip Mrpl44 Rmnd5a Fbxw11 Bdp1 Phpt1 Ift22 Rnf126 Zc3h14 Zfp251 Samtor Dgat2
Ankrd27 Kif3b Clk2 Uqcc6 Mapk11 Tmem107 Gabra4 Sart3 Mib2 Ncapd2 Ptpa Usp10 Rasa2 Pex16 Ndufb11 Metap1d Alg1 Elapor1 Zcchc9 Zfp277 Aifm1 Ell Rmdn1 Dlg5l15 Bcl10
Pdcl3 Dtnb Rpsa Agbl5 Sertad3 Ppp1r10 Mon2 Nup155 Naa25 Ciao3 Dynlt1 Shank3 Chmp6 Fank1 Thap11 Nudt18 Crtc2 Ift74 Bad Rrp9 Kgd4 Braf Thoc3 Tsc22d1 Suco
Atp6v0b Ube2k Krcc1 Man1c1 Inpp5k Gtpbp8 Nkrf Trmt5 Ift43 Tecpr1 Mettl1 Ywhaz Nek1 Psmd3 Pan3 Babam2 Isy1 Rpa1 Fbxw8 Plk3 Ptrhd1 Sim1 Cep120 Polr2b Acvr2a
C8h11orf71 Aatk Rev3l Cenpo Mms19 Tbc1d15 Pxmp2 Fiz1 Krr1 Senp7 Bccip Lrp10 Wbp1l Marchf8 Ddx51 Tomm40 Adprm Aagab Poll Plekhh3 Eci1 Rabl6 Lsm2 Tnik Vps52
B3gnt2 Snrpg Bbs5 Dhx29 Ankzf1 Ifih1 Bbs4 Polr3a Pdcd6ip Dpy19l3 Scaf8 Setdb1 Hyi Cnnm3 Siral2 3110082J24Rik Riok1 Stk10 Rbm10 Vps37b Mei4 Zfp394 Hectd1 Cers1 Mef2d
Msh5 Trmo Rnf214 Hdgf Pdpk1 Pcbp3 Usp38 Cbx6 Sf3b5 Coq10a Spata17 Prepl Ddb1 Atg101 Adi1 Trap1 Dym Chaf1b Rnf128 Zfp598 Ap1m1 Jmjd1c Retsat Pus7 Phf1
Bag1 Ift70b Pex11b Dusp19 Alg5 Synj2bp Alkbh3 Klhl17 Psmg1 Gab1 Yipf5 Limch1 Rbm19 Cux1 Mtfr1l Cttnbp2nl Stat4 Srf Dync2li1 Vipas39 Rwdd4 Dnai1 Rragc Fancf Ctu1
Cdipt Rnf185 Gopc Foxo6 Chpf2 Vwc2 Ftsj1 Odc1 Nicol1 Bms1 Alg10 Lrrc14 Dtx1 Osbpl9 Sirt6 Sidt2 Meltf Gfus Suz12 Pabpn1 Nol10 Pggt1b Ddias Adamts17 Syngap1
Rad52 Spsb4 Psmg2 Fam241a Agps Eif2b5 Edc4 Mrps2 Gmds Plekhg2 Clasp1 Ythdf1 Fdx2 Chm Bsdc1 Plgrkt Ndufa12 Galns Fbxw7 Micos10 Mon1b Tmem121b Ubl7 Ophn1 Nectin1
Nop2 Micu3 Med25 Pick1 Trak2 Col5a1 Stx12 Timcc Mark1 Ddx41 Lsm14a Pigh Med11 Nucb1 Hnrnpk Zfp574 Lemd3 Maff Ppp2r2d Hnrnph1 Rab28 Myo1b Arnt A630001G21Rikl Pnn
Dph2 Gtf2e1 Gpn1 Eloa Smim10l1 Atp2a2 Cox4i1 Utp4 Hgh1 Wdfy1 Tmem127 Dnajb11 Hars1 Ndufaf8 Akap8l Agpat1 Calm1 Dlg5 Macir Specc1l Negr1 Ccar2 Cdc7 Timp2 Stkld1
Prdm4 Rpn1 Adnp Pdxdc1 Pgm5 Nisch Bud13 Dnaja2 Rfk Nufip1 Enkur Meaf6 Surf4 Stk32c Pik3c2a Cox6b1 Ubxn6 Tsr1 Prpsap1 Taf1d Pus10 Mtmr10 Rerg Snrpb Cmtm5
Gtf2a1 Dpysl5 Trim23 B4galt3 LOC100363782 Gsto1 Selenok Cby1 Cwf19l2 Kif23 Mboat1 Polr3b Lyrm9 Nhej1 Sspn Gucy1b1 Kcnc3 Alms1 Ubox5 Tmem181 Shld2 Ptbp3 Idh3g Arhgap12 Cops6
Slc2a1 Scrn2 Ap4e1 Dcp1b Rab8a Fam131b Mzf1 Smim19 Pdcd7 Tmem175 Gba2 Gsto2 Dnpep Kin Pard3b Sh3bgrl2 Evc Kiaa0319l Ska2 Brd4 Klhl42 Cryz Cwc25 Cdk5r1 Rnf168
Sema5a Gsk3a Eif1b Erlec1 Tmpo Rnf169 Sez6l2 Trip11 Snapc5 Ppp3cc Setd2 Tyw2 Tsen54 Eloc Csk Rbm4 Lsm5 Nab2 Cnih1 Qpctl Fam98c Hdac1 H2ac4 Adat2 Exoc3
Twnk Polr1f Nup133 Tonsl Coq6 Adsl Mettl16 Alkbh4 Reck Cul4a Gap43 Cmip Gon7 Abcb4 Nacc2 Dus1l Ap3d1 Nmd3 Slc35c2 Rpl36 Psmb3 Mon1a Txndc17 Ppib Zfp518a
Faap100 C15h14orf93 Psmc6 Klhl36 Ppp2r5e Hspa4l Gnaq Zfp503 Jade1 Ext2 Strn3 Gulp1 Lpcat4 Pdss2 Thada Ciao2b Thap4 Tom1l2 Trmt10c Pdcd4 Ubr4 Mcts1 Pnpt1 Cox18 Ap1b1
Vps29 Cep95 Atp5f1b Pde2a Atp5pf Ptges3l Pcna Npl Hdac7 Cops8 Clcc1 Czib C19h19orf53 Acad9 Airim Atp13a1 Tdrd5 Pogz Odf2l Mrnip Kxd1 Cr1l Desi1 Susd6 Rnf25
Ganab Gpatch2l Ly6e Znhit3 Uba52 Tead3 Prmt1 Nelfe Smad4 Zfr Sirpa Lrp12 Tuft1 Cd2bp2 Dtymk Mtx3 Snx30 Galm Ugcg Prrc1 Gdi2 Vapb Sec31a Fgfr1op2 Afg2a
Rffl Tbc1d9b Ccdc88c Ndufaf4 Pias1 Slc37a3 Rexo2 Suds3 Npepl1 Ldah Slc20a2 Cc2d1b Por Osbp Dnajc17 Mrps21 Zscan21 Atad2b Med18 Derl2 Zfp36 Rfc3 Srek1 Ndufb3 Wscd1
Ppp1r2l1 Alkbh7 Rbm34 Cyp51 Itpk1 Rxrb Laptm4a Lig4 Klhl15 Prkacb Gzf1 Abl2 Cdk20 Ak9 Lima1 Acad11 Usp6nl Snrnp35 Man1b1 Stmn3 Upf3b Dtl Mef2a Usp47 Spns2
Pradc1 Dpcd Hrob Galnt3 Map10 Golga2 Fam3c Fa2h Apool Rpl14 Serinc5 Rnaseh2c Rif1 Caap1 Vps35l Tcp11l1 Pcnx2 Abr Plscr3 Pcyt1a Itga3 Imp4 Pop7 Mkrn3 Glmp
Gpatch2 Itm2b Fam8a1 Cipc Pigs C1d Slc50a1 Nt5c3a Tmsb15b2 Uap1l1 Ptpn4 Slx9 Tmem109 Hscb Hapstr2 Sirt7 Kifap3 C20h6orf136 Sf3b2 Acss1 Nol11 Garin5a Nol6 Cep19 Zfp142
Ext1 Zfp956 Gxylt1 Med9 Med14 Pkn2 Zfp94 H4c2 Clip1 Gorasp1 Tmem259 Chst10 Nup50 Erich1 Sec16a Tmem62 Pcdhgc3 Ufl1 Ndufb10 Ptpn9 Zfyve16 Fbxo22 Pam16 Prr7 Sik1
Gpt2 Spag1 Slc39a1 Pim3 Poli Alad Pip4p1 Tax1bp3 Nudt17 Tepsin Flvcr1 Cyfip2 Cenpn Ankrd6 Rab43 Nagpa Ralgps2 Hsf2bp Ankib1 Slirp Blm Sesn1 Uqcc4 Hcfc1r1 Sap130
Dnaaf19 Hadha Mrps10 Rhbdd3 Ube2e1 Ulk1 Lrba Nipal1 Ehd4 Insig2 Tyw5 Ppp6c Rad50 Ccdc112 Abraxas1 Pyroxd2 Zfp773-ps1 Rbpjl Llgl1 Wfdc3 Zfp472 Gtf2i Mrpl37 Nudcd3 Smap2
Pdcd2 Mospd3 Atf6b Hsd17b11 Hmgcl Pdia6 Naca Cep76 Acadsb Ror2 Fancl Uba5 Dorip1 Gins4 Dcun1d1 Ttc3 Eri2 Rbck1 Tp53bp2 Otulin Eif4ebp1 Dhx34 Rbbp8 Srsf4 Pkd2
Tmbim4 Rad23b Pigl Lrrc47 Papolg Fkbpl Mrpl27 Ska3 Atg10 Bcas2 Nat9 Hibch Zfp236 Ap3m1 Tmem126b Kif26a Slu7 Abcg1 Cgn Klc4 Mxi1 Fuca1 Ccne2 Glod4 Stk36
Polr3gl Map7d1 Adprh Rusf1 Snx7 Hnrnpul2 Aqr Lrrc8c Chka Osgin2 Snx29 Tgfbrap1 Rbbp5 Ndufaf7 Edrf1 Kif11 Tmem185a Isca2 Cnrip1 Sarnp Pwp1 Rpl10a Sfpq Ost4 Cyb5r4
Pip4k2c Rhoc Timm50 Dpm2 Lgr4 Ncln Asb8 Acot9 Kics2 Tmem222 Cct6b Cald1 Trit1 Hmg20b Wdr31 Drg1 Iqce Agl Pipox Nsdhl Vps9d1 Atp5f1a Ilk Htra2 Cdca2
Zc3h4 Exosc9 Cblb Prpsap2 Pes1 Tcea2 Ndufaf6 Mex3c Fbxo36 Gys1 Plekhj1 Echdc1 Ybx1 Nkain3 Slc15a4 Mgat4b Rpl10 Cdkn2b Coq2 Caprin2 Nop9 Bcat2 Ddx46 Man2a2 Fsd1
Agpat5 Cd47 Bcl7b Mat2b Klhdc3 Cthrc1 Amdhd2 Ganc Dclre1b Myg1 Bard1 Ddx6 Rnf41 Kif24 Uqcrfs1 Brk1 Hyal2 Atp6v1g2 Sez6l Sgk1 Ift56 Asic1 Rmdn3 Sirt1 Dbn1
Tm2d3 Med16 Golga7 Zfp688 Uchl1 Dnah1 Mrpl52 Rbm46 Ulk3 Wdtc1 Mbip Ppie Rogdi Nle1 Rars1 Ubap2l Zfp707l1 Fam149b1 Ppil4 Rnf216 Dmxl2 Agbl3 Slc30a6 Zfp458 Jmjd8
Syt9 Pex14 Sbk1 Oaz2 Lonrf2 Tmem128 Fcho2 Tjap1 Ubl3 Npat Usp22 Mars1 Ube2r2 Alpl Nudt3 B4galt6 Txnrd3 Rnf114 Cdk5rap2 Tia1 Dbt Kif16b Zfp692 Virma Mbtps1
C2h4orf46 Agrn Pkm Cdk10 Nsmaf Pif1 Isca1 Atp5me Phf12 Ddx39b Hnrnpu Abhd11 Capza2 Tsr3 Rarg Borcs5 Mrpl2 Pard6a Ranbp9
